Relations of Homo sapiens DPYD in curated interaction databases, through Pathway Commons

DPYD interacts with CHAC2 (BioGRID) [PMID 22939629]; CLK1 (BioGRID) [PMID 26167880]; FMR1 (IntAct) [PMID 31413325]; GAPDH (BioGRID) [PMID 26344197]; GOPC (IntAct/BioGRID) [PMID 24722188, 25416956]; LXN (IntAct/BioGRID) [PMID 25416956]; MICALL2 (BioGRID) [PMID 35831314]; NAXE (BioGRID) [PMID 26344197]; NLN (BioGRID) [PMID 35831314]; QNG1 (BioGRID) [PMID 26344197]; RIGI (BioGRID) [PMID 32513696]; RPE (BioGRID) [PMID 26344197]; STX18 (BioGRID) [PMID 35831314]; TRIM67 (BioGRID) [PMID 36215168]; TRNT1 (BioGRID) [PMID 26344197]; VIRMA (BioGRID) [PMID 29507755].